Organism: Homo sapiens
Source: Harmonizome dataset Pathway Commons Protein-Protein Interactions
Set type: interacting protein
Association: protein-protein associations from low-throughput or high-throughput protein-protein interaction data
Measurement: association by data aggregation

Genes (86):
ACTL6A, ADNP, AHDC1, AURKB, BCL7A, CBX1, CBX3, CBX5, CDCA8, CHAF1A, CHAF1B, CHAMP1, DSN1, EHMT1, EHMT2, INCENP, IPO8, KPNA2, KPNA3, KPNA4, LRIF1, MAP7D3, MIS12, NARF, NIPBL,
NOTCH1, NSL1, PMF1, POGZ, PPP2CA, PPP2CB, PPP2R5A, PPP2R5E, PRR14, RBBP4, RBBP7, RLF, RPL26, RPL26L1, RPL5, SCAI, SENP7, SGO1, SMARCA2, SMARCA4, SUV39H1, SUV39H2, SUZ12, TIMM50, TONSL,
TRIM28, UBC, WIZ, ZFP1, ZFP82, ZMYM3, ZNF195, ZNF227, ZNF264, ZNF274, ZNF280D, ZNF302, ZNF324, ZNF324B, ZNF45, ZNF460, ZNF462, ZNF483, ZNF518A, ZNF552, ZNF566, ZNF568, ZNF569, ZNF585A, ZNF585B,
ZNF620, ZNF625, ZNF649, ZNF688, ZNF689, ZNF724, ZNF747, ZNF764, ZNF773, ZNF8, ZNF829

Gene list: MAU2
MAU2 sister chromatid cohesion factor.  (NCBI Entrez Gene Database, 23383)
Link: http://www.ncbi.nlm.nih.gov/gene/23383
